G protein-coupled neurotensin receptor activity
Xenopus tropicalis, Gene Ontology annotations

Combining with the tridecapeptide neurotensin to initiate a G-protein mediated change in cell activity. A G-protein is a signal transduction molecule that alternates between an inactive GDP-bound and an active GTP-bound state.

Identifier: GO:0016492
Synonyms: G protein coupled neurotensin receptor activity; G-protein coupled neurotensin receptor activity; neurotensin receptor activity, G protein coupled; neurotensin receptor activity, G-protein coupled
Parent terms: is a neuropeptide receptor activity
Aspect: molecular function
Evidence codes: IBA biological aspect of ancestor; IEA electronic annotation

Genes annotated directly (2):
- ntsr1 (neurotensin receptor 1 (high affinity)): enables, IEA; IBA
- ntsr2 (neurotensin receptor 2): enables, IEA; IBA
